Organism: Xenopus tropicalis
Source: Gene Ontology annotations
Aspect: biological process
Evidence codes: IBA biological aspect of ancestor

Genes annotated directly (1):
- tent4b (terminal nucleotidyltransferase 4B): involved in, IBA

GO term: polyadenylation-dependent ncRNA catabolic process
The chemical reactions and pathways resulting in the breakdown of a noncoding RNA (ncRNA) molecule, initiated by the enzymatic addition of a sequence of adenylyl residues (polyadenylation) at the 3' end the target ncRNA.
Identifier: GO:0043634
Parent terms: is a polyadenylation-dependent RNA catabolic process
